protein desumoylation
Xenopus tropicalis, Gene Ontology annotations

The process in which a SUMO protein (small ubiquitin-related modifier) is cleaved from its target protein.

Identifier: GO:0016926
Synonyms: desumoylation; protein desumolation
Parent terms: is a peptidyl-lysine modification; is a protein modification by small protein removal
Aspect: biological process
Evidence codes: IBA biological aspect of ancestor

Genes annotated directly: involved in, IBA (5):
- senp1 (SUMO specific peptidase 1)
- senp3 (SUMO specific peptidase 3)
- senp6 (SUMO specific peptidase 6)
- senp7 (SUMO specific peptidase 7)
- uspl1 (ubiquitin specific peptidase like 1)
